Organism: Homo sapiens
Source: Enrichr library MAGMA Drugs and Diseases
Set type: genes mapped to variants associated with a trait
Resource: https://github.com/nybell/drugsets/tree/main/DATA/GENESETS

Genes (11):
CYP1A2 CYP2C19 CYP2C9 CYP2D6 CYP3A4 DGAT2 HCAR1 HCAR2 HCAR3 NNMT QPRT

Gene list: Niacin
